Organism: Homo sapiens
Source: miEAA, miRTarBase mature

microRNAs (11):
- hsa-miR-129-5p
- hsa-miR-192-3p
- hsa-miR-2113
- hsa-miR-26b-5p
- hsa-miR-335-5p
- hsa-miR-4687-3p
- hsa-miR-5010-3p
- hsa-miR-627-3p
- hsa-miR-758-3p
- hsa-miR-7974
- hsa-miR-889-5p

microRNA set: RPS6KA6
